Organism: Mus musculus
Source: miEAA, NPInter mature

microRNAs (24):
- mmu-miR-302b-3p
- mmu-miR-6413
- mmu-miR-882
- mmu-miR-295-3p
- mmu-miR-6410
- mmu-miR-499-5p
- mmu-miR-93-5p
- mmu-miR-135a-5p
- mmu-miR-208a-3p
- mmu-miR-3473a
- mmu-miR-24-3p
- mmu-miR-6361
- mmu-miR-135b-5p
- mmu-miR-20a-5p
- mmu-miR-20b-5p
- mmu-miR-28a-5p
- mmu-miR-302d-3p
- mmu-miR-6369
- mmu-miR-17-5p
- mmu-miR-106a-5p
- mmu-miR-183-5p
- mmu-miR-5124b
- mmu-miR-294-3p
- mmu-miR-291a-3p

microRNA set: NONMMUG028867
